orotic aciduria
Xenopus laevis, Alliance of Genome Resources disease annotations

A pyrimidine metabolic disorder that is characterized by an excessive secretion of orotic acid in urine.

Identifier: DOID:0050833
Synonyms: hereditary orotic aciduria; hereditary orotic aciduria, type 1; OPRT AND ODC DEFICIENCY; Orotate phosphoribosyltransferase and omp decarboxylase deficiency; OROTATE PHOSPHORIBOSYLTRANSFERASE AND OROTIDYLIC DECARBOXYLASE DEFICIENCY; Oroticaciduria 1
Parent terms: is a pyrimidine metabolic disorder; is a purine-pyrimidine metabolic disorder
Evidence codes: IEA electronic annotation

Associated genes (1):
- umps.L (uridine monophosphate synthetase L homeolog): implicated via orthology, IEA based on UMPS (Hsa)
